cellular response to arsenic-containing substance
Arabidopsis thaliana, Gene Ontology annotations

Any process that results in a change in state or activity of a cell (in terms of movement, secretion, enzyme production, gene expression, etc.) as a result of an arsenic stimulus from compounds containing arsenic, including arsenates, arsenites, and arsenides.

Identifier: GO:0071243
Synonyms: cellular response to arsenic
Parent terms: is a response to arsenic-containing substance; is a cellular response to chemical stimulus
Aspect: biological process
Evidence codes: IDA direct assay

Genes annotated directly (1):
- MYB40 (myb domain protein 40): involved in, IDA PMID:34778748
